GO term: establishment of epithelial cell apical/basal polarity
Species: Drosophila melanogaster
Database: Gene Ontology annotations
Description: The specification and formation of the apicobasal polarity of an epithelial cell.
Identifier: GO:0045198
Parent terms: is a polarized epithelial cell differentiation; is a establishment of apical/basal cell polarity; is a establishment or maintenance of epithelial cell apical/basal polarity; is a establishment of epithelial cell polarity
Aspect: biological process
Evidence codes: IDA direct assay; IGI genetic interaction; IMP mutant phenotype

Genes annotated directly (6):
- aPKC (atypical protein kinase C): involved in, IGI with yrt PMID:24515345
- DCTN1-p150 (Dynactin 1, p150 subunit): involved in, IDA PMID:18195099
- Dhc64C (Dynein heavy chain 64C): involved in, IDA PMID:18195099
- Egfr (Epidermal growth factor receptor): involved in, IMP PMID:25437306
- scrib (scribble): involved in, IMP PMID:14681682
- yrt (yurt): involved in, IGI with aPKC PMID:24515345
